Organism: Mus musculus
Source: CellMarker 2.0
Tissue: Bone
Condition: normal

Marker genes (6):
- H1f3 (H1.3 linker histone, cluster member): reported as Hist1h1d; experiment (PMID 34903763)
- Hoxd13 (homeobox D13): experiment (PMID 34903763)
- Jag1 (jagged 1): experiment (PMID 34903763)
- Msx1 (msh homeobox 1): experiment (PMID 34903763)
- Tbx2 (T-box 2): experiment (PMID 34903763)
- Tbx3 (T-box 3): experiment (PMID 34903763)

Cell type: Distal Proliferative Progenitor cell, Bone
Papers: Cell-specific alterations in Pitx32 regulatory landscape activation caused by the loss of a single enhancer. Nature communications 2021 (PMID 34903763)
